Organism: Danio rerio
Source: FishEnrichr library Anatomy GeneRIF Predicted zscore
Set type: genes predicted for the term from their co-expression with genes already linked to it

Genes (61):
- akap12b (A-kinase anchoring protein 12b)
- chrd (chordin)
- ahi1 (Abelson helper integration site 1)
- ncln (nicalin)
- snw1 (SNW domain containing 1)
- ddx27 (DEAD-box helicase 27)
- sae1 (SUMO1 activating enzyme subunit 1)
- gbx1 (gastrulation brain homeobox 1)
- etv4 (ETS variant transcription factor 4)
- ddx39ab (DExD-box helicase 39Ab)
- cetn4 (centrin 4)
- zic1 (zic family member 1 (odd-paired homolog, Drosophila))
- cart4 (cocaine- and amphetamine-regulated transcript 4)
- vox (ventral homeobox)
- dzip1l (DAZ interacting zinc finger protein 1 like)
- chd7 (chromodomain helicase DNA binding protein 7)
- noto (notochord homeobox)
- etv5b (ETS variant transcription factor 5b)
- sall4 (spalt-like transcription factor 4)
- zic2b (zic family member 2 (odd-paired homolog, Drosophila) b)
- apela (apelin receptor early endogenous ligand)
- gsc (goosecoid)
- sox11b (SRY-box transcription factor 11b)
- brd2a (bromodomain containing 2a)
- foxa3 (forkhead box A3)
- ctcf (CCCTC-binding factor (zinc finger protein))
- hdac1 (histone deacetylase 1)
- smo (smoothened, frizzled class receptor)
- vrtn (vertebrae development associated)
- her7 (hairy and enhancer of split related-7)
- gsdf (gonadal somatic cell derived factor)
- fbl (fibrillarin rRNA 2'-O-methyltransferase)
- has2 (hyaluronan synthase 2)
- oc90 (otoconin 90)
- cdx4 (caudal type homeobox 4)
- dvl2 (dishevelled segment polarity protein 2)
- her1 (hairy-related 1)
- pou5f3 (POU domain, class 5, transcription factor 3)
- pnrc2 (proline-rich nuclear receptor coactivator 2)
- tdgf1 (teratocarcinoma-derived growth factor 1)
- snai1a (snail family zinc finger 1a)
- bmp2b (bone morphogenetic protein 2b)
- rbmx (RNA binding motif protein X-linked)
- slc2a10 (solute carrier family 2 member 10)
- ccnd1 (cyclin D1)
- stm (starmaker)
- atp2b1a (ATPase plasma membrane Ca2+ transporting 1a)
- cxcr4a (C-X-C motif chemokine receptor 4a)
- sox3 (SRY-box transcription factor 3)
- eve1 (even-skipped-like1)
- ift172 (intraflagellar transport 172)
- smarca4a (SWI/SNF related BAF chromatin remodeling complex subunit ATPase 4a)
- rac1a (Rac family small GTPase 1a)
- cdkl1 (cyclin dependent kinase like 1 (CDC2 related kinase))
- tmem67 (transmembrane protein 67)
- wnt8-2 (protein Wnt-8a ORF2)
- dld (deltaD)
- ift57 (intraflagellar transport 57 homolog (Chlamydomonas))
- mych (myelocytomatosis oncogene homolog)
- bmp4 (bone morphogenetic protein 4)
- fzd7b (frizzled class receptor 7b)

Gene list: roof plate
